Organism: Homo sapiens
Source: Rat Genome Database disease ontology annotations
Evidence codes: IAGP association of genotype and phenotype

Genes annotated directly (1):
- MAK (male germ cell associated kinase): IAGP from ClinVar; IAGP from OMIM; IAGP from ClinVar PMID:16199547; 5 more

Disease: retinitis pigmentosa 62
A retinitis pigmentosa that has material basis in mutation in the MAK gene on chromosome 6p24.2.
Identifier: DOID:0110380
Synonyms: MAK-RELATED CONDITION; MAK-RELATED DISORDERS; MAK-RELATED RETINOPATHY; RP62
Parent terms: is a autosomal recessive disease; is a retinitis pigmentosa
